Compounds and their targets, Probes & Drugs
Organism: Homo sapiens
Each line gives the genes, then the name.

IRAK4 (biochemical pActivity 5.79) -> PD242000
IRAK4 (biochemical pActivity 6.0) -> PD242174
IRAK4 (biochemical pActivity 6.1) -> PD241971
IRAK4 (biochemical pActivity 6.1) -> PD242267
IRAK4 (biochemical pActivity 6.13) -> PD241938
IRAK4 (biochemical pActivity 6.16) -> PD242269
IRAK4 (biochemical pActivity 6.19; cellular pActivity 5.85) -> PD241574
IRAK4 (biochemical pActivity 6.19; cellular pActivity 6.18) -> PD242364
IRAK4 (biochemical pActivity 6.26); IRAK1 (biochemical pActivity 6.26) -> PD218843
IRAK4 (biochemical pActivity 6.28) -> PD242155
IRAK4 (biochemical pActivity 6.5) -> PD242074
IRAK4 (biochemical pActivity 6.71) -> IRAK4-IN-8
IRAK4 (biochemical pActivity 6.8) -> IRAK inhibitor 6
IRAK4 (biochemical pActivity 6.95) -> PD241471
IRAK4 (biochemical pActivity 7.07; cellular pActivity 6.31) -> PD241488
IRAK4 (biochemical pActivity 7.25); VHL (biochemical pActivity 7.25) -> PD141861
IRAK4 (biochemical pActivity 7.39) -> KT-474
IRAK4 (biochemical pActivity 7.46) -> IRAK inhibitor 1
IRAK4 (biochemical pActivity 7.5; cellular pActivity 7.15) -> PD242832
IRAK4 (biochemical pActivity 7.6); VHL (biochemical pActivity 7.6); KDR (biochemical pActivity 5.27) -> zimlovisertib
IRAK4 (biochemical pActivity 7.78; cellular pActivity 7.38) -> IRAK4-IN-1
IRAK4 (biochemical pActivity 7.92) -> PD241466
IRAK4 (biochemical pActivity 8.12) -> PD166193
IRAK4 (biochemical pActivity 8.19) -> PD166192
IRAK4 (biochemical pActivity 8.22) -> PD081468
IRAK4 (biochemical pActivity 8.22) -> IRAK4-IN-1
IRAK4 (biochemical pActivity 8.28) -> PD218792
IRAK4 (biochemical pActivity 8.48) -> Diaminopyridine analog 4
IRAK4 (biochemical pActivity 8.52); MAP3K7 (biochemical pActivity 7.77) -> IRAK4-IN-22
IRAK4 (biochemical pActivity 8.59; cellular pActivity 6.32) -> PD219004
IRAK4 (biochemical pActivity 8.6; cellular pActivity 8.6) -> PD141869
IRAK4 (biochemical pActivity 8.72) -> PD218864
IRAK4 (biochemical pActivity 8.74) -> PD128218
IRAK4 (biochemical pActivity 8.82) -> IRAK4-IN-10
IRAK4 (biochemical pActivity 9.07; cellular pActivity 7.26) -> CHEMBL3601192
IRAK4 (biochemical pActivity 9.2) -> PD128615
IRAK4 (biochemical pActivity 9.54; cellular pActivity 9.54) -> PD141875
IRAK4 (cellular pActivity 5.02) -> GNE_6689
IRAK4 (cellular pActivity 6.52); CRBN (cellular pActivity 6.17) -> PD155356
IRAK4 (cellular pActivity 6.59) -> PD141863
